MYELOMA TACI HIGH BONE MARROW PLASMA CELL GENE
Homo sapiens, SignatureDB (Staudt laboratory)

Genes (95):
AKAP7, AKR1C1, AMN, APOC2, AZGP1, B4GALT1, BIRC7, LRMDA, MIR9-1HG, RSRP1, C1QL1, C3AR1, HMCES, CAPS, ODAD3, CDKN1C, COL11A2, CTRB2, CXCL1, DAO, DDIT3, DDR1, DSP, DUSP1, DMTN, EPHB4, EPHB6, FIP1L1, FMOD, GABBR1, GCOM1, GGTA1, GIT1, GNA11, GNAQ, GSTA4, HNRNPDL, HRK, HS3ST2, HYI, IGLV@, KCNH2, KHSRP, CEP170B, LMNA, LOC100506080, LOC158572, MIR23AHG, LOC80054, MAML3, MAMLD1, MAN1C1, MAP2K3, MAPK1, MAPK8IP2, MBP, MITF, MOB3A, MRC2, NOXA1, NPEPL1, NPPA, NPR2, NTRK3, PDGFB, PHF1, PHLDA1, PI16, PICK1, PIK3CD, PINK1, PLAUR, PLXNA1, POFUT2, POU2F2, PPFIA3, PRINS, PRX, PTPRS, PYGL, RAB11B, RAB11FIP1, RHPN1, PTBP3, RPL37A, RPL38, SASH1, SLC6A8, SNN, SNTA1, SOX15, SPATA2L, STYK1, TRIOBP, TUBB2B
